Organism: Rattus norvegicus
Source: miEAA, GO Annotations indirect mature

microRNAs (1):
rno-miR-150-5p

microRNA set: syndecan binding (GO:0045545)
